Organism: Homo sapiens
Source: GeneSigDB
Tissue: Stem Cell
Study organism: Human
Platform: affy_U133A
Source paper: PMID 17210724, Table11

Genes (18):
COX4I1, CHMP1A, APRT, EMC8, ZDHHC7, MBTPS1, ZCCHC14, MAP1LC3B2, GALNS, TRAPPC2L, TCF25, ANKRD11, FBXO31, USP10, MEAK7, SLC7A5, KIAA0513, SPG7

Signature: StemCell_Gratias07_18genes
Table 1. List of genes in 16q24 differentially expressed between tumors with and without LOH at chromosome 16q * According to Ensembl v36. † Median of signal values determined by the Microarray Suite 5 statistical algorithm. ‡ Wilcoxon one-way test ?2 approximation.
